Gene set: TG(24:0/18:1(11Z)/20:5(5Z,8Z,11Z,14Z,17Z))
Species: Homo sapiens
Database: Harmonizome dataset HMDB Metabolites of Enzymes
Link: http://www.hmdb.ca/metabolites/HMDB47241
Set type: metabolite
Association: protein-metabolite associations by manual literature curation
Measurement: association by literature curation

Genes (34):
PNLIP, APOA4, PLB1, LPL, CD36, LIPE, CPT1B, PNPLA4, MTTP, P4HB, PNLIPRP2, DGAT1, CES1, CEL, PNPLA3, MOGAT1, MOGAT2, PNLIPRP1, CPT1A, DGAT2, CETP, APOA5, APOE, APOA1, MGLL,
MOGAT3, CPT2, APOC3, LIPA, APOB, LIPF, LIPG, SLC27A1, LIPC
